Organism: Homo sapiens
Source: Harmonizome dataset COMPARTMENTS Curated Protein Localization Evidence Scores
Set type: cellular component
Association: protein-cellular component associations by integrating evidence from manual literature curation
Measurement: association by literature curation

Genes (27):
- MYO7A (myosin VIIA)
- RP1 (RP1 axonemal microtubule associated)
- GNAT1 (G protein subunit alpha transducin 1)
- PPEF2 (protein phosphatase with EF-hand domain 2)
- MAK (male germ cell associated kinase)
- ARR3 (arrestin 3)
- GNAT2 (G protein subunit alpha transducin 2)
- RHO (rhodopsin)
- TULP1 (TUB like protein 1)
- CIB2 (calcium and integrin binding family member 2)
- RDH12 (retinol dehydrogenase 12)
- GNAT3 (G protein subunit alpha transducin 3)
- SHANK2 (SH3 and multiple ankyrin repeat domains 2)
- NOS1 (nitric oxide synthase 1)
- GUCA1B (guanylate cyclase activator 1B)
- GUCA1A (guanylate cyclase activator 1A)
- PHLPP2 (PH domain and leucine rich repeat protein phosphatase 2)
- SAG (S-antigen visual arrestin)
- USH1C (USH1 protein network component harmonin)
- MYO3A (myosin IIIA)
- RDH11 (retinol dehydrogenase 11)
- AIPL1 (AIP like 1 HSP90 co-chaperone)
- GNB1 (G protein subunit beta 1)
- MYO3B (myosin IIIB)
- INHA (inhibin subunit alpha)
- ENO2 (enolase 2)
- GNGT1 (G protein subunit gamma transducin 1)

Gene list: photoreceptor inner segment
The inner segment of a vertebrate photoreceptor containing mitochondria, ribosomes and membranes where opsin molecules are assembled and passed to be part of the outer segment discs. (Gene Ontology, GO_0001917)
